Organism: Homo sapiens
Source: Probes & Drugs

Targets (11):
- CCNB1 (cyclin B1): biochemical pActivity 6.68
- CCNA1 (cyclin A1): biochemical pActivity 7.43
- CDK2 (cyclin dependent kinase 2): biochemical pActivity 7.43
- CCNE2 (cyclin E2): biochemical pActivity 7.26
- CDK5R1 (cyclin dependent kinase 5 regulatory subunit 1): biochemical pActivity 7.19
- CDK5 (cyclin dependent kinase 5): biochemical pActivity 7.19
- CCNE1 (cyclin E1): biochemical pActivity 7.26
- CDK1 (cyclin dependent kinase 1): biochemical pActivity 6.68
- CCNB3 (cyclin B3): biochemical pActivity 6.68
- CCNB2 (cyclin B2): biochemical pActivity 6.68
- CCNA2 (cyclin A2): biochemical pActivity 7.43

Compound: (S)-PHA533533
